GO term: amino acid transmembrane transport
Species: Xenopus tropicalis
Database: Gene Ontology annotations
Description: The process in which an amino acid is transported across a membrane.
Identifier: GO:0003333
Synonyms: amino acid membrane transport
Parent terms: is a amino acid transport; is a transmembrane transport
Child terms with annotated genes: aspartate transmembrane transport (9); proline transmembrane transport (3); D-alanine transmembrane transport (1); D-serine transmembrane transport (1); amino acid import across plasma membrane (16); serine import into mitochondrion (3); L-alpha-amino acid transmembrane transport (30); glycine import into mitochondrion (1); basic amino acid transmembrane transport (4)
Aspect: biological process
Evidence codes: IBA biological aspect of ancestor; IEA electronic annotation

Genes annotated directly: acts upstream of or within, IEA | involved in, IBA (4):
slc7a8 LOC100495877 slc7a13 slc7a5

Genes annotated directly: involved in, IBA (20):
slc38a7, slc38a3, slc38a4, slc38a11, slc32a1, XB985134, slc7a15, LOC100485192, slc7a9, slc38a10, LOC100492274, slc38a2, slc7a7, slc38a1, slc7a6, slc38a6, slc38a8, slc7a11, slc38a9, slc36a4

Further genes annotated to more specific terms (40):
- slc6a5 (solute carrier family 6 member 5)
- sfxn3 (sideroflexin 3)
- slc1a3 (solute carrier family 1 member 3)
- lrrc8e (leucine rich repeat containing 8 VRAC subunit E)
- slc1a1 (solute carrier family 1 (neuronal/epithelial high affinity glutamate transporter, system Xag), member 1)
- LOC100496215 (excitatory amino acid transporter 5)
- slc25a18 (solute carrier family 25 member 18)
- slc7a2 (solute carrier family 7 member 2 gene 1)
- slc6a14 (solute carrier family 6 member 14, gene 1)
- slc1a2 (solute carrier family 1 member 2)
- ttyh1 (tweety family member 1)
- slc7a2.2 (solute carrier family 7 (cationic amino acid transporter, y+ system), member 2, gene 2)
- sfxn1 (sideroflexin 1)
- slc1a6 (solute carrier family 1 (high affinity aspartate/glutamate transporter), member 6)
- slc36a1 (solute carrier family 36 (proton/amino acid symporter), member 1)
- slc25a22l (solute carrier family 25 (mitochondrial carrier: glutamate), member 22 like)
- slc17a7 (solute carrier family 17 (vesicular glutamate transporter), member 7)
- slc6a20 (solute carrier family 6 (proline IMINO transporter), member 20)
- ttyh2 (tweety family member 2)
- slc25a29 (solute carrier family 25 (mitochondrial carnitine/acylcarnitine carrier), member 29)
- slc25a38 (solute carrier family 25 member 38)
- LOC100496635 (excitatory amino acid transporter 2)
- slc6a9 (solute carrier family 6 member 9)
- slc25a13 (solute carrier family 25 member 13)
- slc7a1 (solute carrier family 7 (cationic amino acid transporter, y+ system), member 1)
- slc6a14.2 (solute carrier family 6 member 14, gene 2)
- slc6a7 (solute carrier family 6 member 7)
- slc3a2 (solute carrier family 3 (amino acid transporter heavy chain), member 2)
- MGC108450 (MGC108450 protein)
- slc25a15.2 (solute carrier family 25 member 15, gene 2)
- slc7a10 (solute carrier family 7 (neutral amino acid transporter light chain, asc system), member 10)
- slc1a7 (solute carrier family 1 (glutamate transporter), member 7)
- slc6a7l (solute carrier family 6 member 7 like)
- LOC100495907 (mitochondrial ornithine transporter 1)
- slc38a5 (solute carrier family 38 member 5)
- slc25a12 (solute carrier family 25 member 12)
- mfsd12 (major facilitator superfamily domain containing 12)
- slc1a5 (solute carrier family 1 member 5)
- slc1a4 (solute carrier family 1 (glutamate/neutral amino acid transporter), member 4)
- sfxn2 (sideroflexin 2)
